CHRM2
Homo sapiens, Harmonizome dataset Pathway Commons Protein-Protein Interactions

cholinergic receptor, muscarinic 2. The muscarinic cholinergic receptors belong to a larger family of G protein-coupled receptors. The functional diversity of these receptors is defined by the binding of acetylcholine to these receptors and includes cellular responses such as adenylate cyclase inhibition, phosphoinositide degeneration, and potassium channel mediation. Muscarinic receptors influence many effects of acetylcholine in the central and peripheral nervous system. The muscarinic cholinergic receptor 2 is involved in mediation of bradycardia and a decrease in cardiac contractility. Multiple alternatively spliced transcript variants have been described for this gene. [provided by RefSeq, Jul 2008] (NCBI Entrez Gene Database, 1129)

Link: http://www.ncbi.nlm.nih.gov/gene/1129
Set type: interacting protein
Association: protein-protein associations from low-throughput or high-throughput protein-protein interaction data
Measurement: association by data aggregation

Genes (41):
- ELAVL1 (ELAV like RNA binding protein 1)
- GNA11 (G protein subunit alpha 11)
- GNA14 (G protein subunit alpha 14)
- GNA15 (G protein subunit alpha 15)
- GNG2 (G protein subunit gamma 2)
- GPRASP1 (G protein-coupled receptor associated sorting protein 1)
- GPRASP2 (G protein-coupled receptor associated sorting protein 2)
- GRK1 (G protein-coupled receptor kinase 1)
- GRK2 (G protein-coupled receptor kinase 2)
- GRK3 (G protein-coupled receptor kinase 3)
- GRK4 (G protein-coupled receptor kinase 4)
- GRK5 (G protein-coupled receptor kinase 5)
- GRK6 (G protein-coupled receptor kinase 6)
- GRK7 (G protein-coupled receptor kinase 7)
- PKN1 (protein kinase N1)
- PKN2 (protein kinase N2)
- PKN3 (protein kinase N3)
- PRKCA (protein kinase C alpha)
- PRKCB (protein kinase C beta)
- PRKCD (protein kinase C delta)
- PRKCE (protein kinase C epsilon)
- PRKCG (protein kinase C gamma)
- PRKCH (protein kinase C eta)
- PRKCI (protein kinase C iota)
- PRKCQ (protein kinase C theta)
- PRKCZ (protein kinase C zeta)
- SAG (S-antigen visual arrestin)
- SET (SET nuclear proto-oncogene)
- SNAP23 (synaptosome associated protein 23)
- SNAP25 (synaptosome associated protein 25)
- SNAP29 (synaptosome associated protein 29)
- STX11 (syntaxin 11)
- STX16 (syntaxin 16)
- STX19 (syntaxin 19)
- STX1A (syntaxin 1A)
- STX1B (syntaxin 1B)
- STX4 (syntaxin 4)
- VAMP1 (vesicle associated membrane protein 1)
- VAMP2 (vesicle associated membrane protein 2)
- VAMP3 (vesicle associated membrane protein 3)
- VAMP8 (vesicle associated membrane protein 8)
